# Anti-endomysial antibody positivity

Organism: Homo sapiens
Source: Human Phenotype Ontology gene annotations

The presence of autoantibodies (immunoglobulins) in the blood circulation that react against endomysial tissue transglutaminase 2 (tTG2).

Genes with this phenotype in their diseases (1):
- AIRE (autoimmune regulator): autoimmune polyendocrine syndrome type 1 (OMIM:240300, 1/13)

Identifier: HP:0033637
Synonyms: Anti-transglutaminase 2 antibody positivity
Parent terms: is a Anti-tissue transglutaminase antibody positivity
